Organism: Canis lupus familiaris
Source: Gene Ontology annotations
Aspect: biological process
Further genes annotated only to more specific terms: 769
Evidence codes: IBA biological aspect of ancestor; IEA electronic annotation

Genes annotated directly (2):
- RNASEL (ribonuclease L): involved in, IBA; IEA
- DNTTIP2 (deoxynucleotidyltransferase terminal interacting protein 2): involved in, IBA; IEA

Genes annotated directly: involved in, IEA; IBA (4):
ADAR, ADARB2, ADAD1, ADARB1

Genes annotated directly: involved in, IEA (124):
A0A8I3MLN3, A0A8I3P2F8, ADAD2, ADAT1, Canis lupus familiaris (dog) Small nucleolar RNA U3 (ENSCAFG00030007217.1, ENSCAFG00040005962.1, ENSCAFG00845017214.1), Canis lupus familiaris (dog) Small nucleolar RNA U3 (ENSCAFG00030022960.1, ENSCAFG00040019637.1, ENSCAFG00845028226.1), Canis lupus familiaris (dog) Small nucleolar RNA U3 (ENSCAFG00845017084.1), Canis lupus familiaris (dog) Small nucleolar RNA U3 (ENSCAFG00845017413.1), Canis lupus familiaris (dog) Small nucleolar RNA U3 (ENSCAFG00845022904.1), Canis lupus familiaris (dog) Small nucleolar RNA U3 (ENSCAFG00845027562.1), Canis lupus familiaris (dog) snoRNA (ENSCAFG00000041421.2, ENSCAFG00040000711.1, ENSCAFG00845022806.1), Canis lupus familiaris (dog) snoRNA (ENSCAFG00000042296.2, ENSCAFG00040000731.1, ENSCAFG00845022863.1), Canis lupus familiaris (dog) snoRNA (ENSCAFG00040005950.1, ENSCAFG00845017194.1), Canis lupus familiaris (dog) snoRNA (ENSCAFG00845022892.1), CHERP, CLP1, CRNKL1, CSTF3, DDX54, DICER1, DIS3, DIS3L, DKC1, DROSHA, ELAVL4,
EXOSC1, EXOSC10, EXOSC2, EXOSC4, EXOSC7, EXOSC8, EXOSC9, FASTKD2, LARP6, LARP7, LOC119864322, LOC119864836, LOC119865257, LOC119865258, LOC119866002, LOC119866003, LOC119866466, LOC119867111, LOC119867376, LOC119867377, LOC119867540, LOC119867662, LOC119867663, LOC119868004, LOC119868678,
LOC119869441, LOC119869442, LOC119869674, LOC119869675, LOC119869933, LOC119870380, LOC119870578, LOC119870579, LOC119870580, LOC119870581, LOC119870587, LOC119871375, LOC119871711, LOC119871720, LOC119872081, LOC119872428, LOC119872429, LOC119872430, LOC119872751, LOC119873514, LOC119873515, LOC119873516, LOC119873517, LOC119873518, LOC119874088,
LOC119874099, LOC119874888, LOC488929, LSM4, MIR1839, MIR1843, MIR6516, MIR664, MRM1, MRM3, MRPL44, NOL9, NOP2, NRDE2, NSUN3, PDCD11, PNPT1, POP4, POP7, PRPF39, PRPF6, RBM8A, RCL1, RMP64, RTCA,
RTCB, SART3, SF3A1, SFSWAP, SNORD19, SNRPD1, SNRPD3, SRSF3, SSB, SUGP1, SUGP2, TARBP1, TRMT2A, TRMT61A, TRNT1, TRUB1, TRUB2, U2SURP, UTP6, WBP11, XAB2, ZFC3H1, ZNF830, ZRANB2

Genes annotated directly: involved in, IBA (6):
A0A8I3NYV1, EXD2, ISG20, ISG20L2, REXO4, ZCCHC8

Complexes and other annotated entities (61):
- familiaris (dog) lncRNA (ENSCAFG00000038344.3): involved in, IEA
- familiaris (dog) lncRNA (ENSCAFG00000050338.1): involved in, IEA
- familiaris (dog) lncRNA (ENSCAFG00000050796.1): involved in, IEA
- familiaris (dog) lncRNA (ENSCAFG00000052281.1): involved in, IEA
- familiaris (dog) lncRNA (ENSCAFG00000052863.1): involved in, IEA
- familiaris (dog) lncRNA (ENSCAFG00000054034.1): involved in, IEA
- familiaris (dog) lncRNA (ENSCAFG00000054719.1): involved in, IEA
- familiaris (dog) lncRNA (ENSCAFG00000056147.1): involved in, IEA
- familiaris (dog) lncRNA (ENSCAFG00000056641.1): involved in, IEA
- familiaris (dog) lncRNA (ENSCAFG00000056645.1): involved in, IEA
- familiaris (dog) lncRNA (ENSCAFG00000057665.1): involved in, IEA
- familiaris (dog) lncRNA (ENSCAFG00000058687.1): involved in, IEA
- familiaris (dog) lncRNA (ENSCAFG00000059131.1): involved in, IEA
- familiaris (dog) lncRNA (ENSCAFG00040005828.1): involved in, IEA
- familiaris (dog) lncRNA (ENSCAFG00845003756.1): involved in, IEA
- familiaris (dog) lncRNA (ENSCAFG00845005083.1): involved in, IEA
- familiaris (dog) lncRNA (ENSCAFG00845007466.1): involved in, IEA
- familiaris (dog) lncRNA (ENSCAFG00845007508.1): involved in, IEA
- familiaris (dog) lncRNA (ENSCAFG00845009830.1): involved in, IEA
- familiaris (dog) lncRNA (ENSCAFG00845010613.1): involved in, IEA
- familiaris (dog) lncRNA (ENSCAFG00845017031.1): involved in, IEA
- familiaris (dog) lncRNA (ENSCAFG00845019057.1): involved in, IEA
- familiaris (dog) lncRNA (ENSCAFG00845019367.1): involved in, IEA
- familiaris (dog) lncRNA (ENSCAFG00845022560.1): involved in, IEA
- familiaris (dog) miRNA (ENSCAFG00000051776.1): involved in, IEA
- familiaris (dog) miRNA (ENSCAFG00000051955.1): involved in, IEA
- familiaris (dog) miRNA (ENSCAFG00000054859.1, ENSCAFG00845021691.1): involved in, IEA
- familiaris (dog) miRNA (ENSCAFG00000057120.1): involved in, IEA
- familiaris (dog) miRNA (ENSCAFG00000057298.1): involved in, IEA
- familiaris (dog) miRNA (ENSCAFG00000058509.1, ENSCAFG00845028991.1): involved in, IEA
- familiaris (dog) miRNA (ENSCAFG00000058641.1, ENSCAFG00845011884.1): involved in, IEA
- familiaris (dog) miRNA (ENSCAFG00845011858.1): involved in, IEA
- familiaris (dog) miRNA (multiple genes): involved in, IEA
- familiaris (dog) scRNA (ENSCAFG00030000008.1): involved in, IEA
- familiaris (dog) scRNA (ENSCAFG00030010490.1, ENSCAFG00040020584.1): involved in, IEA
- familiaris (dog) scRNA (ENSCAFG00040000028.1): involved in, IEA
- familiaris (dog) Small nucleolar RNA U3 (ENSCAFG00030001508.1): involved in, IEA
- familiaris (dog) Small nucleolar RNA U3 (ENSCAFG00030006961.1): involved in, IEA
- familiaris (dog) Small nucleolar RNA U3 (ENSCAFG00030007167.1): involved in, IEA
- familiaris (dog) Small nucleolar RNA U3 (ENSCAFG00030007178.1): involved in, IEA
- familiaris (dog) Small nucleolar RNA U3 (ENSCAFG00030010101.1): involved in, IEA
- familiaris (dog) Small nucleolar RNA U3 (ENSCAFG00030011316.1): involved in, IEA
- familiaris (dog) Small nucleolar RNA U3 (ENSCAFG00030012168.1): involved in, IEA
- familiaris (dog) Small nucleolar RNA U3 (ENSCAFG00030024726.1): involved in, IEA
- familiaris (dog) Small nucleolar RNA U3 (ENSCAFG00040001650.1): involved in, IEA
- familiaris (dog) Small nucleolar RNA U3 (ENSCAFG00040004855.1): involved in, IEA
- familiaris (dog) Small nucleolar RNA U3 (ENSCAFG00040011455.1): involved in, IEA
- familiaris (dog) Small nucleolar RNA U3 (ENSCAFG00040013394.1): involved in, IEA
- familiaris (dog) Small nucleolar RNA U3 (ENSCAFG00040021965.1): involved in, IEA
- familiaris (dog) snoRNA (ENSCAFG00000041036.2, ENSCAFG00040000738.1): involved in, IEA
- familiaris (dog) snoRNA (ENSCAFG00000048200.2): involved in, IEA
- familiaris (dog) snoRNA (ENSCAFG00030005093.1): involved in, IEA
- familiaris (dog) snoRNA (ENSCAFG00030005449.1): involved in, IEA
- familiaris (dog) snoRNA (ENSCAFG00030005458.1): involved in, IEA
- familiaris (dog) snoRNA (ENSCAFG00030006558.1): involved in, IEA
- familiaris (dog) snoRNA (ENSCAFG00030008847.1): involved in, IEA
- familiaris (dog) snoRNA (ENSCAFG00030022925.1): involved in, IEA
- familiaris (dog) snoRNA (ENSCAFG00030024807.1): involved in, IEA
- familiaris (dog) snoRNA (ENSCAFG00030025697.1): involved in, IEA
- familiaris (dog) snoRNA (ENSCAFG00040015708.1): involved in, IEA
- familiaris (dog) snoRNA (ENSCAFG00040020984.1): involved in, IEA

GO term: RNA processing
Any process involved in the conversion of one or more primary RNA transcripts into one or more mature RNA molecules.
Identifier: GO:0006396
Parent terms: is a primary metabolic process; part of gene expression; part of RNA biosynthetic process
Child terms with annotated genes: tRNA-type intron splice site recognition and cleavage (4); mitochondrial RNA processing (22); RNA 5'-end processing (32); rRNA processing (201); mRNA processing (430); tRNA processing (120); RNA splicing (370); snRNA processing (38); RNA 3'-end processing (93); sno(s)RNA processing (12); regulatory ncRNA processing (47); lncRNA processing (2)
